GO term: N-terminal protein N-methyltransferase activity
Species: Candida albicans SC5314
Database: Gene Ontology annotations
Description: Catalysis of the transfer of a methyl group from S-adenosyl-L-methionine (AdoMet) to the alpha-amino group of the N-terminal amino or imino acid residue of a protein substrate. For example, yeast Tae1p and mammalian family member METTL11A preferentially modify the N-terminal residue of substrates with the N-terminal sequence X-Pro-Lys, where X can be Pro, Ala, or Ser.
Identifier: GO:0071885
Parent terms: is a protein methyltransferase activity; is a S-adenosylmethionine-dependent methyltransferase activity
Aspect: molecular function
Evidence codes: IBA biological aspect of ancestor

Genes annotated directly (1):
- CAALFM_C700490CA (N-terminal protein methyltransferase): enables, IBA
